Organism: Homo sapiens
Source: miEAA, NPInter mature

microRNAs (1):
- hsa-miR-129-5p

microRNA set: NONHSAG001013
